# tmed1

Organism: Homo sapiens
Source: Harmonizome dataset GeneRIF Biological Term Annotations
Set type: biological term
Association: gene-biological term associations from literature-supported statements describing functions of genes
Measurement: association by literature curation

transmembrane emp24 protein transport domain containing 1. This gene belongs to the TMED (transmembrane emp24 domain-containing) protein family, which is involved in the vesicular trafficking of proteins. The protein encoded by this gene was identified by its interaction with interleukin 1 receptor-like 1 (IL1RL1) and may play a role in innate immunity. This protein lacks any similarity to other interleukin 1 ligands. Alternative splicing results in multiple transcript variants of this gene. [provided by RefSeq, Jul 2013] (NCBI Entrez Gene Database, 11018)

Genes (2):
TMED1, IL33
